Compounds and their targets, Probes & Drugs
Organism: Homo sapiens

PD180021: SLC6A4 (cellular pActivity 7.88); SLC6A3 (cellular pActivity 6.92); SLC6A2 (cellular pActivity 7.24)
PD178816: SLC6A4 (cellular pActivity 7.92)
PD178795: SLC6A4 (cellular pActivity 7.92); SLC6A2 (cellular pActivity 7.05)
PD187349: SLC6A4 (cellular pActivity 8.0)
PD163142: SLC6A4 (cellular pActivity 8.05)
UK-416244: SLC6A4 (cellular pActivity 8.3)
PD052314: SLC6A4 (cellular pActivity 8.31); SLC6A3 (cellular pActivity 8.23); SLC6A2 (cellular pActivity 7.74)
UK-390957: SLC6A4 (cellular pActivity 8.4)
PD181568: SLC6A4 (cellular pActivity 8.51)
DSP-1053: SLC6A4 (cellular pActivity 8.78); HTR1A (cellular pActivity 8.3)
H05: SLC6A4 (inhibitor; biochemical pActivity 8.32); HTR2A (antagonist; biochemical pActivity 7.22)
dapoxetine: SLC6A4 (inhibitor; biochemical pActivity 8.95; drug target)
TEDATIOXETINE: SLC6A4 (inhibitor; drug target); HTR2A (antagonist; drug target); HTR2C (modulator)
BRASOFENSINE: SLC6A4 (modulator)
PD218099: SLC6A5 (biochemical pActivity 4.57); SLC6A9 (biochemical pActivity 6.96)
PD218246: SLC6A5 (biochemical pActivity 5.55)
PD217162: SLC6A5 (cellular pActivity 4.48)
PD243513: SLC6A5 (cellular pActivity 4.61); SLC6A9 (cellular pActivity 4.5)
N-Arachidonoyl-L-Alanine: SLC6A5 (cellular pActivity 5.05)
PD119104: SLC6A5 (cellular pActivity 5.32); SLC6A9 (cellular pActivity 7.82)
PD119106: SLC6A5 (cellular pActivity 5.85); SLC6A9 (cellular pActivity 5.72)
N-Oleoyl Alanine : SLC6A5 (cellular pActivity 5.91)
N-Oleoyl Valine: SLC6A5 (cellular pActivity 5.93)
PD119102: SLC6A5 (cellular pActivity 6.11); SLC6A9 (cellular pActivity 6.52)
N-Oleoyl Glycine: SLC6A5 (cellular pActivity 6.3)
N-Oleoyl-L-Serine: SLC6A5 (cellular pActivity 6.3)
Oleoyl-L-carnitine: SLC6A5 (cellular pActivity 6.47)
N-Oleoyl-L-phenylalanine: SLC6A5 (cellular pActivity 6.67)
N-Oleoyl Leucine: SLC6A5 (cellular pActivity 6.84)
bitopertin: SLC6A5 (inhibitor; biochemical pActivity 4.52); SLC6A9 (blocker, inhibitor; biochemical pActivity 7.42; cellular pActivity 7.33; drug target)
opiranserin: SLC6A5 (inhibitor; biochemical pActivity 6.07; cellular pActivity 6.07); HTR2A (biochemical pActivity 5.89); P2RX3 (biochemical pActivity 6.06)
RPI-GLYT2-82: SLC6A5 (inhibitor; biochemical pActivity 6.26)
GT-0198: SLC6A5 (inhibitor; biochemical pActivity 8.8; cellular pActivity 6.98)
PD217308: SLC6A7 (cellular pActivity 5.15)
PD216732: SLC6A7 (cellular pActivity 5.22)
PD216791: SLC6A7 (cellular pActivity 5.71)
LP-403812: SLC6A7 (inhibitor; biochemical pActivity 7.0)
CREATINE: SLC6A8 (cellular pActivity 5.3)
GSK931145: SLC6A9 (binding agent, inhibitor; biochemical pActivity 8.8)
[35S]ACPPB: SLC6A9 (binding agent; biochemical pActivity 8.7)
